Organism: Gallus gallus
Source: Gene Ontology annotations
Aspect: molecular function
Evidence codes: IBA biological aspect of ancestor; IEA electronic annotation

Genes annotated directly (1):
- GIPR: enables, IEA; IBA

GO term: gastric inhibitory peptide receptor activity
Combining with gastric inhibitory peptide (GIP) and transmitting the signal across the membrane to activate an associated G-protein.
Identifier: GO:0016519
Synonyms: GIP receptor activity; glucose-dependent insulinotropic polypeptide receptor activity
Parent terms: is a G protein-coupled receptor activity
